# negative regulation of osteoblast differentiation

Organism: Xenopus laevis
Source: Gene Ontology annotations
Aspect: biological process
Evidence codes: ISS sequence or structural similarity

Any process that stops, prevents, or reduces the frequency, rate or extent of osteoblast differentiation.

Genes annotated directly (3):
- tmem53.S (transmembrane protein 53 S homeolog): acts upstream of or within, ISS
- tmem53.L (transmembrane protein 53 L homeolog): acts upstream of or within, ISS
- sox9.S (SRY-box 9 S homeolog): acts upstream of or within, ISS

Identifier: GO:0045668
Synonyms: down regulation of osteoblast differentiation; down-regulation of osteoblast differentiation; downregulation of osteoblast differentiation
Parent terms: is a negative regulation of cell differentiation; is a regulation of osteoblast differentiation
Regulates: negatively regulates osteoblast differentiation
